Organism: Candida albicans SC5314
Source: Candida Genome Database phenotype annotations

Genes whose perturbation gives this phenotype (1):
- PRP19: null, homozygous diploid, classical genetics, protein translation appears normal PMID:38980041

Phenotype: metabolism and growth: normal
Processes relating to metabolism and growth.
